striated muscle tissue development
Macaca mulatta, Gene Ontology annotations

The process whose specific outcome is the progression of a striated muscle over time, from its formation to the mature structure. Striated muscle contain fibers that are divided by transverse bands into striations, and cardiac and skeletal muscle are types of striated muscle. Skeletal muscle myoblasts fuse to form myotubes and eventually multinucleated muscle fibers. The fusion of cardiac cells is very rare and can only form binucleate cells.

Identifier: GO:0014706
Parent terms: is a muscle tissue development
Child terms with annotated genes: pulmonary myocardium development (1); skeletal muscle tissue development (45); cardiac muscle tissue development (79)
Aspect: biological process
Evidence codes: IBA biological aspect of ancestor; IEA electronic annotation

Genes annotated directly (2):
- PGM5 (phosphoglucomutase 5): involved in, IBA
- TGFB2 (transforming growth factor beta 2): involved in, IEA

Further genes annotated to more specific terms (122):
LOC695267, ZFPM2, CXADR, MSC, BMP4, DIPK2A, LRRC10, TGFBR1, PAX7, NRAP, NEBL, MED1, MYH6, RBPJ, SIX4, TBX5, CSRP3, CFLAR, DSP, VRK3, CCNT2, KDM6B, POU4F1, NRG1, ACTN2,
HEY2, VPS54, IRX3, MYL3, MYLK2, ACTN1, MYOCD, RBP4, MEGF10, MYOZ3, MYL7, PRICKLE1, SIX1, POPDC1, PPP3CB, KLHL41, ANKRD1, HAND1, DMD, MSTN, MYL11, MYH11, MYOZ2, MYOG, EDNRA,
BMPR1A, BMP10, MYF6, NKX2-6, DLL1, TNNC1, LEMD2, PROX1, MYOZ1, MAML1, RTL1, TTN, ASNSD1, NPHS1, TBX3, ASB2, SEMA3C, ISL1, RYR1, SHOX2, MYF5, MESP1, NKX2-5, CHRND, GATA6,
PLEC, LMOD3, LRP2, FOXL2, PDGFRA, BMP7, SGCD, S1PR1, FOXP2, SIK1, WNT3A, FHOD3, COL6A1, MYOD1, ALPK2, PKP2, NOG, MYH14, FOXH1, ACTA1, BMP2, NOTCH1, TBX20, PDGFRB, MYBPC3,
GREM1, ENG, FNDC1, CHRNA1, MYL2, DLL4, TCF21, ACVR1, ZNF592, MYORG, TNNT2, KLHL40, TBX18, CNTNAP1, TGFB1, SMAD7, ZIC3, SGCG, ZFPM1, SGCZ, GATA5, DSG2
